9-1-1-RAD17-RFC complex
Homo sapiens, Harmonizome dataset CM4AI U2OS Cell Map Protein Localization Assemblies

Set type: biological term
Association: protein-biological term associations from integrated AP-MS interactions and IF imaging
Measurement: association by data aggregation

Genes (10):
ATAD5, DSCC1, RAD17, RAD9A, RFC2, RFC3, RFC4, RFC5, RRAD, SLC19A1
